than
Homo sapiens, Harmonizome dataset GeneRIF Biological Term Annotations

Set type: biological term
Association: gene-biological term associations from literature-supported statements describing functions of genes
Measurement: association by literature curation

Genes (2848):
RAD51, CCR4, TAOK1, PRPH2, KCTD8, AGO2, PCID2, PKM, FZD9, MGP, CR2, NPY, NRBF2, BCL2L1, BRSK2, LOXL3, F12, SPA17, ATP7A, TMPO, NPHS1, IGFBP3, BLM, APTX, DNMT3A,
TNFRSF10A, NRAS, SLC6A10P, PLA2G2A, SYNE1, MUC5AC, SPATA2, STK3, RRM2, MCCC2, NTS, IGFBP7, HSD17B10, TBX21, INSL3, PTPRD, CYSLTR1, WNT3, FGF2, HOXA10, NPC1L1, FOS, SLC5A1, SERPING1, MICB,
FCGR1A, HABP2, HTR1B, IL21, KREMEN2, NQO2, F11, IL18, FSTL3, IFNA1, PRDX1, TIAL1, KLRC2, ITGA8, ABCC2, EN2, BCHE, WRN, UGT1A3, CTSL, CRHR2, ATXN1, ACOT12, SLC1A1, CLPTM1L,
IL10, HTR2C, PNP, MSTN, RAD50, GBA1, RPE65, PAFAH2, COL1A1, OGA, CTSS, RAB11B, CTLA4, HOXB6, RLN2, ECE1, CTSG, USF1, PLA2R1, PTP4A3, RHOC, NT5C, PFKFB2, S100A9, SF3B6,
GPR143, IL19, ADAM12, INPP5D, SLC2A3, HEXD, DDX11, SAA1, ENTPD1, NACC1, CSN3, NDUFAF4, ENO2, TRIM27, FOXP2, RNF19A, SEC22A, CYP19A1, ZAP70, PDE2A, STARD10, RETN, TNFRSF11B, FES, RAG2,
SFRP1, MBP, AURKB, CTNND2, MMP20, MX1, SENP2, CD7, LGR4, ACOX1, SLC38A2, PCK1, HLA-E, ACP3, ERBB4, MTM1, MAGEA6, NKX3-1, MAGEA1, SCG2, FTO, MMP2, HAVCR1, GCK, RNASEL,
CST3, LEP, ABCF2, PRDM16, H3-4, EED, KMT2A, TNFRSF4, NR3C1, IGFBP1, TNFRSF1B, ZNF804A, CKB, ARRB2, PIK3CB, ANKRD1, BRD4, LILRB2, BAG3, SHBG, UBTF, TRPC1, MOG, ENHO, FIS1,
ADNP, SLC9A3, ENTPD3, IPO7, STN1, MYO7A, TNFRSF17, CALHM1, HRAS, APAF1, FGF1, ALCAM, KLF11, ITPR1, DAB2, HIF3A, TMPRSS4, FH, POU4F1, SERPINI1, BGLAP, RPS6KA6, HLA-A, GRN, BAG1,
MGAT4A, PAEP, ZFX, RARRES2, CSNK2A1, MMP12, STUB1, SPHK1, ID1, GLC1C, AMACR, MAGEA5P, CSF2, TFRC, HSPB1, SNCAIP, ACTRT2, FABP2, SULF1, HDAC6, CCL2, MPG, OGG1, OPA1, AIMP1,
UPF3A, GSDME, VWF, CASP1, KIR2DL4, HBEGF, KIR2DS3, MAPK11, ACKR1, LAMB2, TFR2, MAGEA2, BCL2L11, CNDP2, SNCB, PINK1, NUDCD1, IL1B, SPDL1, TECTA, SFTPB, MIR27A, NTRK1, CCR1, MYBPC2,
KIR2DS1, COL9A3, CORO7, MIR499A, TG, MIA, SLC6A3, ICOS, KCNK3, MUSK, SAT1, GABARAPL1, AKR1C1, FSCN1, CGA, EIF2B3, CRB1, BMPR1A, NFKB1, RHOA, PPIA, RUNX1, PRPF31, KRIT1, GCDH,
FOXO4, HINT1, CASR, IL20, ADRB2, CACNA1C, CSF1, ACP1, GABPA, TOMM40, CNR2, NR1H2, TSC2, HAVCR2, KREMEN1, ELN, ADRA1D, TRIM21, HSD17B7, EDNRB, PDK4, GATA3, CP, FAAH, FADS2,
WT1, PRKACA, G3BP2, GSTT1, LMX1A, IGF1R, ADNP2, HAS2, ING4, CYP11A1, CCL24, GAD2, SLC46A1, HLA-DPB1, KCNC3, APOBEC3H, IL5, USO1, MSX1, REST, TRD, F7, ZNF510, KLRG1, RHEBP1,
IL2RG, MPL, AVP, CTNS, ALOX15, CACNA1A, KPNA2, CHRNA3, ADH4, CRELD2, IL18BP, ACVRL1, SERPINB5, PRCP, CFD, NPY2R, RARA, RNU2-1, COL3A1, TRIM22, PAPPA, GNRH1, TERF2, NPRL2, SSTR1,
LPAR1, MAD2L1, KCNH2, MCM4, COL2A1, GRIN2B, COIL, PGR, TUBB3, NOX1, CXCR6, UPF1, EPHB4, CKS2, AKT1, NCOA1, HCN2, PPP6C, FMR1, MUTYH, IGKC, VAMP2, CHEK1, HNF4A, COTL1,
SOX9, S100A4, RRAS, CETP, SYNE3, EEF1A1, ALDH1A1, CSF3R, MTMR2, MIR31, ADH1C, SCNN1A, KCNJ8, ARRB1, DUX4, LIMD1, SERPINE1, PROC, PRSS2, TNFRSF1A, PRKN, ST2, NPHP4, NUP98, LIN28A,
MAP3K1, TNFRSF11A, TLR6, ALKBH4, DPAGT1, NEDD8, PKD1, MME, STIM1, CLASP1, SERPINA10, RS1, CHFR, TNNT2, TK2, IL16, RASSF1, KCNJ5, ADAMTS10, SCN9A, FGF23, MTRR, FUBP3, TPSAB1, BAX,
UTS2, IL2RA, BHLHE41, GATAD1, PIK3CA, ATP2A2, CD5, MADCAM1, CEP290, PPY, LOXL1, MECP2, STK11, CLEC2D, TNFRSF8, CTCFL, CSGALNACT1, BDKRB1, CEP250, RHD, ICAM1, CDO1, TNFSF12, SLC18A1, PKP3,
GNPTG, GNAS, CPT1B, SPHK2, MIR221, XDH, RAC1, LY96, FBXO32, CNR1, SLC38A1, KLF15, INHBA, HOXD13, DIO2, SART3, PSMB8, HDAC4, HTT, ARHGAP45, ESM1, CADM1, LEPR, HOXB13, SLC5A5,
UBQLN1, RRM1, MUC6, ADRB1, FLT3LG, SUZ12, CCL20, PSEN2, KCNK9, SLC6A2, MIR29A, MAPT, ATP2A1, DLG1, MMP14, GNE, AZF1, FGG, PTGIR, CCR7, IAPP, FOLR1, NR5A1, SIGMAR1, PRKCZ,
KRT20, HRH4, SOCS1, CHGA, SULT2A1, WNT3A, TNNT1, MIR26A1, SLC4A4, POLL, KEL, PDIA2, CYP3A4, IFIT2, GNB3, PHOX2B, ARHGDIA, LIPG, KIF11, LOXL2, POLA1, IL36RN, AKAP8L, H3C4, RAB11FIP1,
WFS1, GPR65, KLRB1, VIM, UFD1, DHFR, RHOD, IFI16, CCNT1, KRT86, MIR204, PAG1, ATM, MYOD1, CCL17, XRCC1, F8, IRF8, IL12B, CXCR5, TTR, ARSB, CD74, LDHA, NOTCH1,
ANXA2, BIRC2, APOA5, SOX1, TP63, CLPX, C4A, ZFP36, GLRA1, TRG, PPP1R1B, HLA-DQB2, NR2C2, HOXC9, FFAR4, GHRL, CD86, KPNA1, BMP1, TMPRSS6, MICA, DMKN, RBP2, ABCA1, HLA-C,
GCH1, OSBPL7, PROK1, CYP2B6, IL11, TRPM8, EIF3I, ADIPQTL4, SEMA3A, MCM7, DBP, CLC, PRKRA, GZMA, TRPA1, JAM3, BAIAP2L1, KLF4, GSN, SLC29A4, RECQL4, MT-CO3, HSD11B1, PTTG1, PRF1,
PIGA, SUOX, C9orf72, ACE2, PRC1, ALB, HOXB7, IFNL3, IGAN1, SFTPA1, SLC30A1, CDKN1A, CEACAM6, CCNB2, FAT1, FASN, TRPC3, OS9, SLC10A4, NUCB2, TPM3, ENO1, SMAD1, BCL2L12, CSAG2,
TAC3, RP2, CCL7, SERPINF1, CLDN3, MYCN, CHRM3, PADI4, PLG, MIR519C, CD1A, CD247, IRAK1, HYAL2, GDF11, PMP22, COMT, FUBP1, POT1, RECQL, PDCD1LG2, NAGK, TMEM43, SPINK5, IGL,
CYP7A1, KRT13, MT-ND6, DRD2, CXCL10, IL7, SCAMP3, EGFR, VAV1, NPHS2, RB1, TYMS, PML, ZFHX3, PTK7, BSG, SIGLEC7, PPIB, ORAI1, CDC25C, SMARCB1, CLDN5, SEMA3F, ADAR, LRP5,
BDNF, APOL1, UGT2B28, S100A8, DLAT, SNRPN, BCAT1, NXPH1, MAP1LC3B, TPBG, MTR, AK1, CNGA2, SLC2A1, BCAR3, CRTC1, SLC18A2, DYNC2I2, PLK3, HDAC1, TFAP2A, BNIP3, CTNND1, ORMDL3, ALOX5AP,
TMSB4X, YY1, SIM1, TRIB3, HLA-DQB1, BMP4, DRD1, H2AC20, IGHV3-21, PLN, WNT11, BAP1, POLB, LYN, POLR3A, HNF1A, SIRT2, CD46, MIR199A1, TFAP2C, PMCH, TGFBR2, PRNP, GFAP, CBS,
SLC26A4, SMAD3, GJB2, LRP4, TIMD4, ESR2, PDE4A, UGT2B10, LGR5, GCRG224, ELF2, EPHA3, FGA, DNMT1, VDR, SLC39A8, SLC16A7, MAML2, PMS2, PREP, POLG, TRPV1, SP1, RREB1, TXNIP,
MYOT, PAFAH1B1, NHLRC1, PTK2, IFNAR1, PFKFB3, PRKCB, PKD2, MSH6, FABP3, TRIT1, IRS1, STAT2, KCNQ1, S100A16, ACO1, RLBP1, EML4, CIB1, SALL4, FABP4, STAT4, ADA, HSPA5, UCP2,
CTTN, SOX18, PGF, CD63, APBB1, ERBB3, CCM2, SREBF1, USP7, HDGF, LDHB, AMFR, CASP8, NDRG1, GABRG2, GLI1, TGFBR1, ORM2, MOK, HSF1, BRAF, GLI2, IRF7, MAP1LC3A, CASP9,
CXCL11, HAMP, RAD18, BTN2A1, DEFT1P2, EIF2AK2, HNRNPL, PLA2G4A, EPX, PLIN1, CHIT1, RCAN1, SLC23A1, RNASE2, MUC4, NOS1AP, USP11, LAMC2, MIR192, ADH5, IL33R, TYMP, HTR3A, ADRB3, CXCR3,
SLC19A3, MIR212, NCF4, MGMT, SMCP, YWHAQ, IGAD1, HSPA1A, SLC38A3, TLE4, CBR3, SERPINC1, PRDX4, CNTN2, LTO1, IPO4, TSLP, SUFU, ANK3, HTR1A, RBP3, APOBEC3F, CABYR, MOCS2, CYP4F2,
ANKHD1, GSTM1, MIR127, C3, RUNX2, PTPN5, MAGEA3, KLK3, LALBA, ESX1, RDH13, KIR3DL2, DLG2, CELA2A, DDIT4, KDM4A, LTBP1, CXCL13, BTLA, KCNIP1, KMT2E, GSTO1, HSPG2, THBS1, IL17RA,
IL6R, MIR30A, GDF15, ABCC1, TFAM, FLCN, FTH1, HIPK2, AGR2, CYP3A5, NOB1, TOPBP1, LIPC, TP53AIP1, HJV, PRM1, APBA2, TAC1, CDK6, NAT1, CFH, AR, MYB, AOC3, ESAM,
PTS, FABP7, HLA-DRB1, GTF2H4, UCP1, LIPE, CYP2C9, SNAI1, MAOB, ERCC2, COL23A1, LRP1, ID4, SIPA1, UCHL1, GGT1, GPR42, TBC1D9, SKP2, FXN, GAPDH, CA4, MCOLN1, MIR494, PTH,
RSF1, FCRL2, LARGE1, SPI1, H2AZ1, CDK14, GJA1, MCM3, CAPN3, FUS, WFDC2, PRKAR1A, P2RY12, EIF1AX, APOC1, LYZ, OPN3, TERT, INHA, TBP, FHIT, TRAF6, MUS81, DNASE1, CREB1,
AGRP, SLC6A6, NF2, SSTR5, HMOX1, MSRA, FOXO3, ANOS1, SNURF, KISS1R, EGF, CUTC, HSP90AA1, CLDN7, PCAT1, MYH9, ACKR3, CHI3L1, EPO, BMPR2, PROKR2, CCR2, H1-2, CD79A, ITIH4,
ORAI3, ADARB1, XRCC3, PDE7B, HMGA2, MMP8, IKZF2, APC, SLC9A1, F10, FZD5, STARD4, MMP10, APOA1, AKR1C2, GORASP1, MMP1, CD28, PDYN, SUMO2, PSMA6, CCNE1, TAGLN, TLR9, DOCK8,
CSH1, YAP1, LRPPRC, YWHAB, HNF1B, PROK2, FOSL2, S100A2, SLC67A1, OPTN, LAIR1, MAP4K3, RASA1, PRRT2, FLT3, MYBPC1, SERPINH1, MAGEA4, FBN1, VASP, NUCKS1, PITX2, ARMS2, RETNLB, TOP2A,
LAT, TLN1, SGMS2, FABP5, TULP1, MALT1, APLP2, CDH1, NF1, UMOD, SMARCC1, IRF3, PPP2R2A, CCNA1, CYSLTR2, CRYGC, SNRPB2, UGT1A6, TARDBP, CXCR4, KCNS3, INSIG1, GJA8, SIX3, GATA2,
FGFR2, PCA3, SLC37A4, MYO1E, KLRD1, ANG, SOX15, RBP1, ISL1, PHLPP1, EPAS1, CSNK1E, PPARG, ADRA2B, ALPP, NNMT, MIR150, LMO2, BABAM2, TNFSF15, IRF1, WNT10B, GJB6, DISC1, SSTR2,
BACE1, ALDH3A1, ADAM10, NCOR1, SLC22A1, CD99, IL1A, GPI, MIR3151, PRL, SERPINA3, CPA1, SMARCAL1, KCNA3, TF, GRIK2, PLPP3, HMGB1, RCOR1, GJC3, KIF5B, CES3, ALDH1A2, CA12, SRPK1,
MUC16, CETN2, SMN1, MVK, BMP3, GABARAP, HCRT, MYH7, THAP1, RPL37, TPD52L1, CA9, ASPM, CX3CL1, TM2D1, HTR2A, RUNX3, LRIG3, DTNA, KLF5, LGALS3BP, FOLH1, IL6ST, TNNI1, GSK3B,
POLI, LDHC, ADAMTSL3, NIPA1, PHGDH, ALK, PDK2, COL11A1, NDUFAF1, ALOX5, TLR2, RUNX1T1, TGFB1, PRSS1, NPPA, GSTP1, PTPN6, CYP2A6, GCHFR, NQO1, NCOA3, MIR155, RB1CC1, APOBEC3G, MT-ATP6,
PAX6, CCL27, TGFB2, XIAP, CCNB1, ADRA1A, GIGYF2, FGFR3, BMP7, GNRH2, TNFSF11, GZMB, MT-ND1, PTPN22, MAOA, SOD1, COMP, AGO4, CCNA2, NR5A2, CHKB, MCL1, JAK3, USH2A, LARGE2,
CD163, FLT4, CRTC3, IL22, SNAI2, YES1, FCN3, IL15, MYC, MCM2, CCL3, RBL2, PCLO, TXNRD1, FURIN, DAPK1, RELB, TLE1, SFN, NR3C2, PTCH1, FXYD1, RET, DEFA5, PPARA,
HADHA, G3BP1, MCPH1, GGCX, OPRD1, A1BG, ADRA1B, TEK, CD69, PTH1R, BBS1, KRT19, LST1, PAX5, ADRM1, CCND1, LAMA3, KCNA1, TNFRSF6B, CCK, BCL2A1, TCL1A, CDH16, GRIN1, HPGD,
ABCB11, AHSG, UBC, GAP43, NEB, PAX9, SACS, ADGRE2, GCKR, POLK, NR1H3, IQSEC2, VDAC1, COL10A1, CDX2, MOCS1, GSTA4, CXCR2, ENPP2, PAGR1, TNFRSF25, NBR1, IFNGR2, CSF2RA, LPL,
GNAT2, LRP6, RPGR, BMP6, TNNI3, CREM, FAS, ANXA5, PARK7, MTA1, PNPLA2, ITGAM, WNT4, MDC1, PDCD1, STX1A, KISS1, PTPRE, SF3B1, MIR16-1, CD209, CUL1, ASPA, SPAG11B, CLU,
CPT1A, MAGEC2, HRH1, IL32, ASCL1, ABCG2, SRF, AKR1B10, RAB5A, MMAB, NPR1, PROZ, PRG2, NCF1, ATP1A2, BIRC5, PTRH2, BCAT2, KLK5, AHR, SERBP1, SLC39A2, HRH2, IGF2R, HGF,
KDR, CLDN2, REEP2, SCD5, CD80, BRCA1, LGALS13, ANK1, SPTA1, MAP2K1, IMPDH2, HOXD10, EPHB6, DMP1, JAK1, SLC39A1, EMSY, KCNE1, RMRP, STOML2, KCNA6, FDPS, MIR429, FOXE3, TSC1,
GRIN2A, FGF12, MDM2, STMN1, ATF1, RBBP7, CASP6, AQP1, PDGFA, E2F4, MEGF10, MECOM, SELP, SIRT3, MED12, STAT3, PDHA1, CPB2, CLINT1, TPT1, TREM1, LIMS1, AMELX, IL15RA, ABO,
KCNIP4, IL1R1, DHRS4, WNT2, ABCC11, C1QC, URM1, SELE, PLCG1, ITGA4, OSCAR, CFTR, CCL5, MMP13, SELENON, CCR3, MGAT1, ANO5, DUOX2, ITGAL, SDHAF2, MTHFR, CDX1, TNFAIP3, HTN3,
CD1B, GABRA2, GUCA2B, CCL26, EWSR1, DIO3, PTGDR2, DUSP1, IFNAR2, RANBP1, RNF11, CISH, MFN2, DGCR8, CLN8, MEN1, MYOC, CCL11, ADM2, QDPR, H19, VAPB, MYO9B, CASQ1, NUP107,
TCF7L2, PIBF1, DCK, TIA1, TNFRSF10C, MARCKS, SFTPD, AKAP13, ACAT1, PVR, ADIPOR1, SF3B4, CFB, GPR33, MTA2, ANGPTL6, IL4, MAPK8, MPZ, ULBP1, TP53INP1, MEIS1, DFFB, CSF3, S100P,
LRRK2, KITLG, SNCA, SGK3, GADD45A, ATF6, BSCL2, CD1D, IL4R, GJB1, CTSK, FOXP1, CYP27B1, IGFBP2, COL17A1, MIR17, GABRB2, VKORC1, FCER2, GALNT1, SERPINB3, RPS6KB1, BPIFA1, CD8A, ITGB4,
DVL3, NPR2, FBXO11, AGER, TPD52L2, F2RL1, EIF2B4, TAFAZZIN, GOLGA2, TMC8, KIR2DS2, UGT1A9, IL23A, KPNB1, LMO4, OCA2, PTGS1, TNFRSF18, CCL23, HTRA2, IKBKB, EIF2B5, UVRAG, CCT3, CYP17A1,
SERPINA1, CYP1B1, DDR2, CAMP, RPL23, KRT17, GABRB3, SLC19A1, PDE11A, COL18A1, P2RX1, ADCY6, CXCL12, MAPK13, NES, NFE2L2, PIWIL1, DRD3, MET, GDE1, EDA, TNFSF13, ABCG1, PCSK9, TET2,
DAG1, IGF2, PLAUR, NAPSA, INS, CYP2C8, RPSA, SPARC, SHC1, PHF6, GHSR, SLC28A3, IFNL1, ZNF582, IMPDH1, IGFBP4, ATP7B, CYP3A7, RECK, PTOV1, ALOX15B, COX18, TRB, CHRNA4, KCNIP2,
CLN5, COCH, FNTB, GCSAM, PTGER3, INSR, LOXL4, MYBPC3, TSHR, CAMK2A, SOCS4, SLCO2A1, UCP3, EIF2A, AQP9, KIR2DL2, GNL3, NR0B2, VHL, DCT, GUCY1A2, CDK1, FOXC1, CXADR, NOS3,
IL13RA1, ERVW-1, CMA1, TIMP2, ENPP1, HSPA1B, SPP1, ITGB3, GUCY2D, SNAP25, SNUPN, HLA-G, SLC10A1, CYP26A1, TLX1, PRKCH, CYP2C19, HSPD1, SQSTM1, MIR27B, LBP, PCNA, GET3, ZNF423, PGC,
FCGR2A, ACAN, NHERF1, SLC30A3, EXT2, BEST1, IVL, IL3, FCGR3B, SSB, BGN, CGB3, SOD2, LAMP1, KCNIP3, GPLD1, CX3CR1, CD59, PITX1, TPH1, FNBP1, AKT2, BCL3, VCAN, CHGB,
CCNH, TNFSF10, RAPGEF3, FNDC5, CCL21, DACT2, GRIA2, TMPRSS2, CDK4, SLC28A1, CLDN14, RGS20, CDC45, CD68, TPH2, APOM, XAF1, NGFR, HNRNPK, MPDZ, FLT1, PRM2, LCN2, LY75, PTX3,
ADIPOR2, PRDX2, PDPN, RAG1, PBOV1, COPA, CCR6, TRIM5, STAT1, TGM2, LILRA4, FRAT2, SOCS3, DSG1, CRHBP, FBLN5, MIR141, IFNB1, PGK1, ITGB2, EMX2, OPN4, CD9, ACTN4, CYBA,
SCARB1, CBFB, CSE1L, PDPK1, NOD2, IL6, MIR200C, CYP26B1, PRKDC, TPSB2, ATP2A3, PROM1, KLK7, RHEBL1, SCN1A, PSMA2, VEGFD, XPA, PTPN7, TIRAP, CEACAM5, ADCY3, SDHD, MTHFD1, VIPR2,
S100B, CXCL9, JTB, KL, GAS6, S1PR1, KRT16, MTOR, DEFB4A, MC1R, POSTN, NPM1, ROBO3, PIN1, PILRA, KRT7, MC4R, SERPINA12, MEST, BCL2, HLA-B, CDK5R2, ANKK1, SLC7A5, IL17A,
GDF9, PPBP, HSP90AB1, ACTB, CD38, EDNRA, SLC22A5, HLA-DRB4, GLA, HSP90B1, PPM1K, HSD17B2, ITK, RHOB, SPINT1, CYP2A13, NTF4, TP73, LTA, MB, AHRR, FBXW7, CYP1A2, SCGB3A2, HOXD1,
MPO, CD36, SLC6A4, MSH2, DOK1, MIR17HG, PRDX6, TIAM1, AGO1, FGF9, EME2, ARHGEF2, GAB2, TSPO, HNRNPC, RRP9, PTPRS, RTN4R, TACR1, KCNK2, RAD52, PFN2, WWOX, GGPS1, IGF2BP1,
VDAC3, CDC73, SF1, RNF128, HERC2, CRHR1, CHRNB2, CCR5, PTGER2, IL1R2, PDCD6IP, DRD4, CDKN2A, NR1I2, HSPA1L, IGFBP6, AMPD1, RNASE3, KIR3DS1, HCLS1, DEFA3, ANTXR2, PROX1, ATXN2, PPARGC1A,
IFI27, GPER1, ADAMTS13, SLC22A6, ADAM29, BCR, KCNA2, HSD17B1, LGALS3, PDGFRB, TPMT, HOXA4, EGR1, TP53BP1, PPM1D, XRCC2, BID, MYBL2, CPS1, UGT1A1, INVS, BECN1, UCN3, PRKCD, TNC,
GP6, EBAG9, ADAMTS1, UGT1A8, CSF2RB, SURF1, CTAG1B, AXIN1, EPOR, ADAMTS5, HIF1A, MCAM, WNK1, LAMB1, DMPK, TAP1, NRL, VTCN1, OLR1, EDAR, PARK16, DIRAS3, GNAQ, SLC1A2, ZBTB16,
MIR122, ANGPT2, CDKN1C, POLH, BUB1B, MIR451A, NT5C3A, DLK1, CD1E, MIR205, ITLN1, EPHX1, P2RX4, GLUD2, DEFB103B, CYP46A1, ATF2, A2M, MIR26B, DDC, FADS1, GLIS1, EIF4E, SUB1, RAP1A,
FGFR1, HCN4, LMNA, CXCL8, BTC, CSK, PDGFC, PTPRR, AMY1A, SCT, LRRK1, MAL2, POLR3B, HOXB2, CD40LG, CA3, TXN, SLC24A5, EZH2, DEFA6, PAPSS1, REN, KDM4C, MAPKAPK2, DICER1,
FOXO1, DLC1, HBB, CRLF2, BMAL1, C9, THBD, CTNNB1, LHX4, MIRLET7A1, HOTAIR, TWIST1, DNM2, SRSF1, RIC3, GATA1, TJP1, CD27, SH2D3A, FCRLA, SLPI, TAP2, GJA5, TDO2, HIF1AN,
CENPH, WIF1, HPSE, MMP24, FLG, MIR222, CNN1, PARP2, MAP2K2, FECH, VAMP4, HLA-DRB5, POLQ, PLA2G7, SHH, APP, UBE4A, SSTR3, TCOF1, IL23R, NPC1, CASP7, ALAD, SUMO1, CDH2,
CHEK2, AVPR2, LVRN, SMAD5, VEGFC, LILRB1, RCOR3, EFNB2, KLK6, BIK, HSPE1, CLDN8, ASPN, MIR196A2, MITF, FPR1, PARP1, NSD1, TAS1R3, NLRP3, TTN, LOX, GJC1, PCYOX1, PTHLH,
MYO1A, GPX2, IKZF1, COL1A2, TBXT, CYP21A2, TREH, SPRY2, MGAT4B, ID3, PLK1, ITGA2B, SCGB2A2, RBBP9, ABCA4, BTF3, ABHD2, ATP6V0D2, FOXP3, TNS2, DGKE, GNA11, TPI1, PBRM1, TEAD1,
OPA3, ADGRE5, SLC28A2, DUSP4, MAGEA12, SH2D3C, MIR206, TUFT1, TNFRSF13B, CDKN2B-AS1, CFL1, CFHR1, RAF1, NPLOC4, TIMP3, AGTR2, SELENOP, LPA, ASIC3, GPX1, APOB, SLC15A1, CDA, NTF3, SRD5A1,
FTL, VLDLR, GDNF, CHRNA5, MEFV, TAF1, TNFSF13B, G6PC3, CAPN5, MLH1, OSM, MRC1, HFE, MFRP, CHUK, IL13RA2, GCLM, CSF1R, TPM2, LHB, PECAM1, APOC3, PSCA, ACVR1, MIR133B,
SENP1, GSR, EFEMP2, CCN2, TREM2, MMP7, GPT, MAG, DYSF, IL17F, CTAG2, CD82, TRPM7, CCL3L1, DSC2, PTEN, ACO2, SLIT2, INSIG2, HDC, MIR223, INPP4B, FSHR, CRYAB, ATP1A3,
CDKN2B, ICAM2, TMOD3, CTNNA1, CPD, SSTR4, IL37, CREBBP, IRF5, HSPH1, PARG, KCNJ11, PTTG1IP, MUC3A, ELAC2, DCN, KCTD10, MIR21, MEF2A, CDK7, ITPR3, MAFB, VSNL1, LMNB1, CA2,
STAT5A, MSX2, KIR2DS5, CACNA1D, KIF20A, APCS, E2F1, TXNDC2, IRS2, INHBB, KIR2DL3, GLRX2, PLIN3, PPARD, FMOD, AARS2, SLC2A2, UMPS, ZMPSTE24, ROS1, SOX2, ITGA2, FHL1, RYR1, BIRC7,
HAS1, LMX1B, SOCS5, TMPRSS3, SMTN, SGMS1, SSU72, NCAM1, COL4A1, ANGPT1, APOH, GAA, TOR1A, PRDX3, NCBP1, ZEB1, ANXA10, MTAP, CCL13, BMI1, ASAH1, HOXA9, CD19, CAPN10, REL,
TBX3, DKK1, MAPK1, UNG, VCL, SLC40A1, PNLIPRP2, CTBP2, TRPV6, GH1, STC1, MMP15, RANGRF, KIF6, CBX7, PNPLA3, B4GALT1, PBX1, CHRNA7, ABCC8, NRP2, HEXA, CD55, FZR1, LYVE1,
CYP8B1, KCNN3, CBX3, MIR142, UGT1A4, KDM1A, PLCB2, OLIG2, NHEJ1, ADM, PKLR, SPAST, IL9, FLNA, EZR, PHPT1, EPCAM, GPX3, FOXG1, HLA-DMB, ITGB1, GHRHR, PYY, XRCC4, HSPA4,
ZBTB7A, IL33, GRM7, CUL3, DSG3, NGF, B3GNT5, CAV3, APOE, F2RL3, LMNB2, ALDH1A3, IFNL2, PROP1, APOC2, ARG1, REG1A, PTGFRN, HLA-DQA1, NASP, APEX1, RRM2B, DKK3, EFTUD2, ACTN3,
PIK3CG, NOTCH3, CEBPA, FUT4, NAT2, VMP1, OASL, DEFA1, CD276, LAMA1, KEAP1, TLR7, MRE11, AGXT, PTPN21, RBM3, NR1D1, ERBB2, MIR328, BAK1, NEIL1, UGT1A, FAF1, ATXN7, DNAJC13,
SMG1, TFE3, KLRK1, BDKRB2, TAF15, WWP1, EMD, ERN2, MT-CO2, KRT18, MIR182, KCNE2, REV1, KNG1, FCER1A, KIR2DL5A, UQCC1, SIL1, KMT2D, RBFOX3, VCP, DEFB1, GEMIN2, LAMB3, PAWR,
ACP5, TAS1R2, RELN, LTF, SLC13A2, FGF21, CD34, VDAC2, LIF, DMD, FCRLB, GJC2, PNKD, SOX11, MIR125A, CCL19, XPO1, CTSD, AVPR1A, FSTL1, PRLR, PDGFRA, PDXK, NAIP, CACNA1F,
MIR145, DSPP, GPA33, EIF2AK4, NME1, RGS1, PLIN2, LEPQTL1, BCAN, IL18R1, SYNE2, TLR4, VPS37C, PRKCA, TKTL1, LGALS9, RCE1, CARS1, CALCA, SLC39A3, LCA5, DNMT3B, GCG, MIR200B, TP53,
AIFM1, PEPD, PPP1R1A, PTGES, ROCK1, SLC16A2, TYR, HES5, NBN, ETS1, VIP, PDE4D, ANKH, GPIHBP1, TREML1, CYP1A1, KLF1, FCRL3, WRAP53, CLDN4, SLC29A1, MIR210, LY6D, VCAM1, GLUD1,
ITGA1, CDH13, PTPN11, UCN2, S100A7, HCN1, PROCR, GCNT1, ABCC6, JUN, NEU3, IFITM3, SLC7A7, PPP1R15A, OSBP2, MUC1, SERPINA6, DLL4, CYB5A, CEACAM1, SFRP4, HOXB5, SLC44A2, ATRX, MIR199A2,
PPP5C, SDHB, GHR, ADIPOQ, CRYGD, GP1BA, RBMXL2, IDH1, S100A12, ATP1A1, FGF5, VPS37B, TAOK2, ROPN1, PLTP, PSMB9, MIF, PTPN1, XRCC6, XPO5, FOXE1, ESR1, B2M, BST2, PLAT,
RNF7, PLAU, NECTIN1, MCM6, FGB, ACHE, SLCO1B3, DSG2, KIT, GDF5, CALML5, NOX4, NR4A2, PRTN3, GRP, AQP5, PER2, FZD1, XIST, EIF2B1, COL9A2, HP, HK2, EPB41L3, PAK1,
MBD2, AIP, CRYAA, STS, CD24, CERKL, NCF2, F2, FCN2, OAS1, CD70, XBP1, CAT, EIF4EBP1, GFRA2, NPPB, ACTA1, PCSK1, CYBB, NOS2, CDT1, CEBPE, PLP1, GLS, SRY,
MPST, ADCYAP1, MAPK14, AURKA, SREBF2, UBE3A, SLC23A2, POU5F1, VEGFA, NRG1, SNRPA1, ECEL1, TIMP1, ACE, EDA2R, UPK2, THRB, MSLN, EVC, ABCB1, TERF1, DEFB103A, SELPLG, GBF1, HOPX,
TRIM29, PCSK2, FASLG, GAST, USH1C, MACC1, CD226, CXCL16, WASHC5, IRAK3, BMP15, MT-ATP8, TAS1R1, HSD11B2, COPS5, CYP2E1, SMAD4, PSEN1, SULT1E1, ACTG1, SPDEF, CHRNE, WWC1, BSND, TACSTD2,
HTRA1, SLC11A2, CD14, LILRA3, ABCD2, IGF1, F13A1, LCAT, MIR15A, MSR1, DPYS, IL22RA1, APOA4, AS3MT, BAALC, NOS1, CDKN1B, KRAS, MAP3K14, FFAR3, CD44, SLC4A1, SLCO1B1, ALDH2, SLC11A1,
SEMA3B, ELOVL5, SCAP, GLI3, MAP2K6, ERAP2, SLC30A8, GOLM1, GSTM3, DBT, LTC4S, S100A6, NANOG, NEFL, UBE2E1, GRK2, SLC10A2, EPHA2, STAU1, ATXN3, NPHP3, ADAMTS18, TAS2R38, SCN5A, MIR132,
S100A11, CKM, LPIN1, KIR3DL1, GFPT1, CENPA, SPINT2, CD72, FOXL2, SLC6A1, ABCC4, EME1, GC, CD274, COG7, ORM1, CDK5R1, PRO2268, NOD1, MIR2861, CR1, AFP, PRSS53, CTSB, XRCC5,
CTCF, BRMS1, G6PD, SMAD7, TBXA2R, CKAP4, MIR195, SNCG, GYPA, CYP2D6, RIPK2, ACTRT1, TUSC3, ETV6, CD81, DMC1, IRAK2, ICAM3, CRP, PLIN4, MIR181A1, CKS1B, RELA, LAMA2, ST14,
TTF1, F2R, F9, UGT2B7, APOBEC3D, BCL6, SELL, PLS3, SLC4A11, GGT2P, F5, RNF103, TOP1, HNRNPA2B1, DCDC1, DLL1, FERMT3, NTHL1, OVGP1, LTB4R2, CXCL1, CLOCK, HOXA5, DPYD, RHEB,
PTGS2, SATB1, SGCE, SHANK3, ESRRA, SDC1, NKX2-1, SPINK1, TNFRSF10B, CTNNBIP1, RHO, IDS, CCL4, MMP3, SCN10A, DDIT3, PANK2, TSG101, GREM1, ENG, CSN2, AGT, PEBP1, OTOF, CD180,
F3, SLC45A2, KIF2C, FUT5, H2AX, CXCR1, NAMPT, PRND, TNFSF4, POMC, CLK1, IDO1, TARBP1, TLR3, ETV4, ANGPTL3, ERG, SERPINA5, EDN1, HBA1, HBA2, NUMA1, SOST, MMP9, SIRT1,
CSNK2B, EIF5A2, FKTN, CSPG4, MT-ND4, REG4, RBP4, TFAP2E, IFNG, FN1, H4C16, SLC1A6, NAA35, ATOH1, CHST6, CDK5, DTNBP1, LRP8, HAS3, MCCC1, DBH, CHRNB4, PYCR1, CCL22, DAOA,
ATOX1, PER3, TH, PLXNA1, PLXNB1, CYP11B2, MIR146A, CSTB, GPC3, IL2, MKI67, ADAMTS4, CD4, NR0B1, P2RX7, MIR200A, CDK2, TIMP4, NEWENTRY, ADK, FOXD1, CDC37, PIM1, CKAP2, HTR6,
NRXN1, FABP6, ABL1, ATP6V0D1, ACADVL, LTB4R, FCGR2B, FCGR3A, RLN1, NUB1, TNFRSF10D, MBL2, WNT10A, AMH, THPO, ANTXR1, ADH1B, C4B, MGAT2, RARB, ITGAV, CTF1, REXO1L1P, TCN2, FEN1,
SLC2A4, MAP2, DIABLO, SPG11, CALR, ITGB8, PPP2R2B, ABCB4, BMP5, UPK3A, IL1RN, MAPK3, IL13, FST, AQP4, ERCC1, BMP2, EXT1, VPREB1, IL4I1, FOXA1, WNT1, COL7A1, SULT1A1, SYK,
AGTR1, LGALS1, CACNG2, DNAJB11, ATG16L1, PRSS56, PRDM1, LCT, PATJ, BRCA2, JAK2, PPP1R13L, AIRE, NLRP7, LCP1, TGFA, HES1, BUB1, CASP3, CES1, IRF6, ASXL1, CENPE, IMPACT, OXTR,
AKR1C3, ADRA2A, KCNN4, LHCGR, POU3F2, RSPO1, MIR92A1, AMHR2, IGES, IL7R, GPHN, GNAI1, HTR5A, ERAP1, AREG, ATR, SMARCA4, ILK, VAMP7, STXBP2, TNF, IDH2, BRCA3, CCND2, IFNA2,
PDGFB, MIR184, OPRM1, SP110, ELANE, C1GALT1C1, TFPI, NTRK2, ATXN10, DPP4, STRA8, IGF2BP3, HDAC2, CAV1, NOG, CRELD1, CIITA, MUC2, MIRLET7B, PHYH, FZD6, CD40, RBMY1A1, WDR11, CARD8,
SLC25A25, MDK, MIR34A, PROS1, IL12A, SHMT1, SRD5A2, APLN, PON1, DUSP6, SELENBP1, LDLR, AMBP, SOX10, PDCD5, TRAF2, CFLAR, TCF7L1, GARIN1B, AMER1, CRYBG1, JAG1, HOXB9
